Organism: Saccharomyces cerevisiae S288C
Source: Gene Ontology annotations
Aspect: molecular function
Evidence codes: IDA direct assay; IEA electronic annotation; IMP mutant phenotype

Genes annotated directly (1):
- FMS1: enables, IMP PMID:11154694; IDA PMID:21067138; IEA

GO term: polyamine oxidase activity
Catalysis of the oxidative degradation or interconversion of polyamines.
Identifier: GO:0046592
Parent terms: is a oxidoreductase activity, acting on the CH-NH group of donors, oxygen as acceptor
Child terms with annotated genes: N(8)-acetylspermidine oxidase (propane-1,3-diamine-forming) activity (1); spermine oxidase activity (1); N(1)-acetylpolyamine oxidase activity (1)
